# antisense RNA transcript catabolic process

Organism: Saccharomyces cerevisiae S288C
Source: Gene Ontology annotations
Aspect: biological process
Evidence codes: IDA direct assay; IMP mutant phenotype

The chemical reactions and pathways resulting in the breakdown of antisense transcripts, i.e. transcripts that were produced from the antisense strand of a gene that produces a gene product and which often have a regulatory effect on the transcription of that gene product.

Genes annotated directly (3):
- JHD2 (histone demethylase): involved in, IMP PMID:23123093
- NAB3 (Nab3p): involved in, IMP PMID:22028667; IDA (has input NNR2) PMID:27190003
- NRD1 (Nrd1 complex RNA-binding subunit): involved in, IMP PMID:22028667; IDA (has input NNR2) PMID:27190003

Further genes annotated to more specific terms (2):
- PAP2 (non-canonical poly(A) polymerase PAP2)
- RRP6 (exosome nuclease subunit RRP6)

Identifier: GO:0071041
Parent terms: is a antisense RNA metabolic process; is a nuclear RNA surveillance
Child terms with annotated genes: nuclear polyadenylation-dependent antisense transcript catabolic process (2)
